# regulation of hepatocyte proliferation

Organism: Rattus norvegicus
Source: Gene Ontology annotations
Aspect: biological process
Evidence codes: IDA direct assay; IMP mutant phenotype; ISO sequence orthology

Any process that modulates the frequency, rate or extent of hepatocyte proliferation.

Genes annotated directly (4):
- Plau (plasminogen activator, urokinase): involved in, IMP PMID:17587687
- Gli1 (GLI family zinc finger 1): acts upstream of or within, ISO
- Sulf2 (sulfatase 2): acts upstream of or within, ISO
- Ifng (interferon gamma): involved in, IDA PMID:15799032

Further genes annotated to more specific terms (20):
Cdkn2a, Ceacam1, Cflar, Cpb2, Fgf1, Fgf18, Hpn, Il18, Itpr1, Lims1, Lims2, Mdk, Med1, Ptn, Rtn4, Smo, Tnf, Tnfaip3, Wnt3a, Xbp1

Identifier: GO:2000345
Parent terms: is a regulation of epithelial cell proliferation
Regulates: regulates hepatocyte proliferation
Child terms with annotated genes: negative regulation of hepatocyte proliferation (6); positive regulation of hepatocyte proliferation (14)
